# hypothalamus cell migration

Organism: Mus musculus
Source: Gene Ontology annotations
Aspect: biological process
Evidence codes: IMP mutant phenotype

The directed movement of a cell into the hypothalamus region of the forebrain.

Genes annotated directly (2):
- Foxb1 (forkhead box B1): involved in, IMP PMID:19046377
- Pitx2 (paired-like homeodomain transcription factor 2): acts upstream of or within, IMP (occurs in hypothalamus; results in movement of neuron) PMID:18206388

Further genes annotated to more specific terms (7):
Nrp1, Nrp2, Ndnf, Plxna1, Plxna3, Sema3a, Sema3e

Identifier: GO:0021855
Parent terms: is a cell migration; part of hypothalamus development
Child terms with annotated genes: hypothalamic tangential migration using cell-axon interactions (7)
